PMC9975668-ccr-22-2060 Supplementary Table S7 suppts7.xlsx-Mapping DOWN-queryItem
Homo sapiens, Enrichr library Rummagene signatures

Study: PMC9975668
Set type: gene sets mined from supplementary tables of open-access papers
Resource: https://rummagene.com/

Labelled down (176):
GBP2, CHMP4BP1, SYAP1, WDR44, SH3GLB1, RAD23B, PPM1G, MAVS, NDRG3, YBX1, GBP1, C1QBP, THUMPD1, PFDN2, UBE2K, LAP3, IDH3G, BASP1, LUC7L2, PPM1A, CHMP4B, PSMD4, ECHS1, RPS24, PPID,
PGK1, NUDT4, SART3, PSME2, EIF3J, NASP, FAHD2A, RPS6, CD2AP, PDP1, GRPEL1, PSME1, VWA8, RANBP3, RPS26P11, RAP1GDS1, MTX1, DUT, ELOC, ANP32CP, PRKCSH, RPS27, ITPA, FAF1, MCM4,
PSME3, NSFL1C, OSBPL1A, HSPH1, TXNDC12, RPS5, SLC25A24, MOB1A, HUWE1, EPB41L3, UBAP2L, TOM1L1, ANP32A, NAP1L1, RPS7, HGS, PPP2R5E, PPT1, BPHL, TMX1, NCALD, CARHSP1, TPD52, PLS1, UBXN7,
ARHGDIB, PPP4R1, CRABP2, GBP3, SEC16A, TRMT112, RPL27, OGFR, DCTN2, ABCF1, RPL23, CAST, PPM1B, MLPH, UBQLN1, DCTD, MDC1, RPS10, FAHD2B, MCM6, PPIL2, DIABLO, SLIRP, EVPL, PAIP1,
RPL27A, STMN1, USP8, MESD, IRF2BP2, IDH3B, PLEKHO2, PPFIA1, CPOX, ARFGEF1, PRKCD, PUDP, RHOG, COMMD3, LARP1, ATP6V1D, MAP3K14, PFN1, DENND2D, SNX4, RPS26, CNDP2, VAV2, MCM2, IDH3A,
PTGES2, SPG7, EPB41L1, ANP32E, FAM50A, LAGE3, PCNA, SRP14, NFYC, ARFIP2, TSNAX, MCM7, RPS14, SARS2, UBA2, NUP85, ECHDC1, UBQLN2, LAMTOR1, RAB4A, PFDN5, PSMB8, PVALB, RUFY1, AMDHD2,
CALU, DPM1, HCLS1, OSGEP, ABRACL, SMAD2, AK2, AIP, REL, PPP6C, KLC1, RABEP1, CTTN, RPS15, PPFIBP2, HSPD1, SRRM2, GATD3, PDCD4, MAP4, SHPK, PRPSAP1, DTYMK, NUDT3, RANBP1,
ATP5F1D
